Organism: Homo sapiens
Source: Enrichr library Achilles fitness
Set type: genes whose shRNA knockdown changes the fitness of a cancer cell line more than in other lines
Resource: http://www.broadinstitute.org/achilles

Fitness increased (83):
ACADL, ACR, AFF1, AIRE, ANXA8, ANXA8L1, ARF4, ATP2A2, AVIL, BCAR3, BRWD1, CD34, CHRNB2, CLSTN2, COPE, CSE1L, CYP21A2, CYP3A7, CYP3A7-CYP3A51P, EIF2S2, EIF3F, ETV6, FAU, FBH1, FETUB,
GALNT18, GJA1, GPR143, GPR19, HNF1B, IGFBP5, IL22, IMMP2L, INPP4B, KAT5, KCTD10, KDM1A, MAP3K21, MAT2B, MED1, MED14, MED19, MED20, MIF, MMP24, MYLIP, NAPEPLD, NCBP2, NSMCE1, NUP93,
OR51F2, PAK5, PCDHB14, PDCD1, POLA2, POLR2C, POLR2G, PPT1, RAB17, RABIF, RBBP6, RIMS3, RNPS1, RPAP1, RUVBL1, SLC12A1, SLC37A1, SMAD2, SMC2, SPRED2, SRPK1, STEAP3, TAF4, TAOK1, TCEA3,
TNFSF12, TPST2, TRIM23, TSC22D3, UBC, ZCCHC13, ZFAND3, ZFR

Fitness decreased (120):
ARHGDIG, NR1H3, HTRA4, ZSCAN10, SEC13, RPP38, AP1S2, HTR1D, LIPE, PCDHA11, GGH, BHLHE22, CYP11A1, MTHFD1L, PGF, CLNS1A, ZNF791, CYB561, GRIN3A, POLR3G, TRIM6-TRIM34, CAMKV, OGFOD2, CELF2, CPN1,
ANXA7, NUAK1, TSC1, USP34, GTPBP3, HERC1, ARPC1B, DGCR2, CYP2R1, KCNE4, SRGAP2, PPFIA3, PPP2CA, POP5, TRPM4, BST2, CACNA2D4, SERPINA4, ANTXR1, RNASE4, KIF13B, TIMM50, SYCP2L, OR7G2, TFAP4,
TRIM34, C5, CRYBB2, FZD3, GCKR, RBBP4, PIN1P1, SPTAN1, SLC25A12, NME5, TRAIP, MTREX, NR2F6, B4GALNT4, HRK, CNGA3, YWHAB, ARHGEF1, MLKL, ADD1, ADAM17, PPP2R2D, RABEP1, ISCU, PPP1R12A,
URI1, SLC23A1, RASL11B, PUF60, STRN, KLK4, CHFR, TCF3, ADAR, ABCB7, FBN2, ADGRE1, IL25, BCR, MMP28, PDK2, TMX3, PRDX1, INSM2, PARP10, DRD2, ARPC1A, TAS2R42, ATXN7, PRPF3,
TGIF1, CD300C, MPL, PRKDC, POLR2K, PSMC4, TRIM49, ANTXR2, DDX19B, ST13P4, LUC7L, NIFK, NAA38, MRPL38, ZCCHC3, KRT4, SOS1, EXOSC1, KIR3DX1, DGKQ

Gene list: TE9-oesophagus
